Organism: Mus musculus
Source: miEAA, GO Annotations indirect mature

microRNAs (12):
mmu-miR-1981-5p mmu-miR-3105-3p mmu-miR-295-3p mmu-miR-1971 mmu-let-7b-5p mmu-miR-291a-3p mmu-miR-302b-3p mmu-miR-105 mmu-miR-9-5p mmu-miR-302d-3p mmu-miR-302a-3p mmu-miR-294-3p

microRNA set: prostaglandin-D synthase activity (GO:0004667)
